Organism: Homo sapiens
Source: Enrichr library BioPlex 2017
Set type: proteins that physically interact with the named protein or belong to its complex
Resource: http://bioplex.hms.harvard.edu/

Genes (11):
- CD164L2 (CD164 molecule like 2)
- TGOLN2 (trans-golgi network protein 2)
- LGALS3 (galectin 3)
- FPR2 (formyl peptide receptor 2)
- BLVRA (biliverdin reductase A)
- TPCN2 (two pore segment channel 2)
- NUDT1 (nudix hydrolase 1)
- CDH13 (cadherin 13)
- LGALS9C (galectin 9C)
- LGALS9 (galectin 9)
- LGALS8 (galectin 8)

Gene set: RRAGB
